# Peptidase, metallopeptidase

Organism: Caenorhabditis elegans
Source: WormEnrichr library InterPro Domains 2019
Set type: genes whose proteins contain a domain or belong to a family

Genes (42):
dpy-31 hch-1 nas-1 nas-10 nas-11 nas-12 nas-13 nas-14 nas-15 nas-16 nas-17 nas-18 nas-19 nas-2 nas-20 nas-21 nas-22 nas-23 nas-24 nas-25 nas-27 nas-28 nas-29 nas-3 nas-30
nas-31 nas-32 nas-33 nas-36 nas-37 nas-38 nas-39 nas-4 nas-5 nas-6 nas-7 nas-8 nas-9 toh-1 zmp-1 zmp-2 zmp-3
